Organism: Homo sapiens
Source: Gene Ontology annotations
Aspect: biological process
Evidence codes: IDA direct assay; IEA electronic annotation; ISS sequence or structural similarity; TAS traceable author statement

Genes annotated directly (6):
- DDX21 (DExD-box helicase 21): involved in, TAS PMID:31048766
- CREBBP (CREB binding lysine acetyltransferase): involved in, IDA PMID:30540930
- MAF1: involved in, IDA PMID:17499043
- SMARCA5 (SNF2 related chromatin remodeling ATPase 5): involved in, IEA
- FLNA (filamin A): involved in, IDA PMID:22307607
- ACTR6 (actin related protein 6): involved in, ISS

Further genes annotated to more specific terms (3):
- MACROH2A1 (macroH2A.1 histone)
- MACROH2A2 (macroH2A.2 histone)
- NOP53 (NOP53 ribosome biogenesis factor)

GO term: negative regulation of transcription by RNA polymerase I
Any process that stops, prevents, or reduces the frequency, rate or extent of transcription mediated by RNA polymerase I.
Identifier: GO:0016479
Synonyms: down regulation of transcription from RNA polymerase I promoter; down-regulation of transcription from RNA polymerase I promoter; downregulation of transcription from RNA polymerase I promoter; negative regulation of transcription from Pol I promoter; negative regulation of transcription from RNA polymerase I promoter
Parent terms: is a regulation of transcription by RNA polymerase I; is a negative regulation of DNA-templated transcription
Regulates: negatively regulates transcription by RNA polymerase I
Child terms with annotated genes: negative regulation of transcription of nucleolar large rRNA by RNA polymerase I (4)
